Phenotype: oviprovector
Species: Drosophila melanogaster
Database: FlyBase phenotype annotations (phenotypic class, or the anatomical structure affected)
Description: Eversible membrane between the hypogynial valves that surrounds the vagina and the vulva (McQueen et al., 2022).
Identifier: FBbt:00004926
Synonyms: dented membrane
Parent terms: is a integumentary specialization; is a female-specific anatomical entity; part of adult abdominal segment 8; part of female genitalia; part of adult integumentary system
Child terms with annotated genes: oviprovector scale (3)

Genes whose perturbation gives this phenotype (6):
- Abd-B (Abdominal B): Abd-B<unspecified> (cell autonomous, somatic clone) PMID:11152632
- cos (costa): cos<V5> PMID:27747421; cos<V1> PMID:27747421
- ken (ken and barbie): ken<1> PMID:8244010; ken<1> PMID:14518006
- sim (single-minded): sim<J1-47> PMID:12221007
- sx (sexcombless): sx<1> PMID:28305057
- vir (virilizer): vir<ts> (heat sensitive) PMID:28305793

Further genes annotated to more specific terms (3):
- m (miniature)
- sha (shavenoid)
- tyn (trynity)
